Organism: Homo sapiens
Source: Probes & Drugs

Targets (11):
- ADRA1A (adrenoceptor alpha 1A): biochemical pActivity 5.22
- ADRA1B (adrenoceptor alpha 1B): biochemical pActivity 5.22
- ADRA1D (adrenoceptor alpha 1D): biochemical pActivity 5.22
- ADRA2A (adrenoceptor alpha 2A): biochemical pActivity 5.6
- ADRA2B (adrenoceptor alpha 2B): biochemical pActivity 5.6
- ADRA2C (adrenoceptor alpha 2C): biochemical pActivity 5.6
- DRD1 (dopamine receptor D1): biochemical pActivity 5.07
- DRD2 (dopamine receptor D2): biochemical pActivity 5.34; cellular pActivity 5.54
- HTR2A (5-hydroxytryptamine receptor 2A): biochemical pActivity 6.11
- HTR2B (5-hydroxytryptamine receptor 2B): biochemical pActivity 6.11
- HTR2C (5-hydroxytryptamine receptor 2C): biochemical pActivity 5.8

Compound: PD179455
